Organism: Mus musculus
Source: singleCellBase
Tissue: Intestine

Markers, PMID 29950724 (1):
Ly6a

Cell type: Crypt cells, Intestine
Papers: Parasitic helminths induce fetal-like reversion in the intestinal stem cell niche
